Synaptic term: postsynaptic dense core vesicle exocytosis
Species: Homo sapiens
Database: SynGO
GO term: GO:0150038

Annotated genes (1):
- SYT6 (synaptotagmin 6): PMID 26216953 (cultneuron, optical, rnai)
